shank3
Homo sapiens, Harmonizome dataset GeneRIF Biological Term Annotations

SH3 and multiple ankyrin repeat domains 3. This gene is a member of the Shank gene family. Shank proteins are multidomain scaffold proteins of the postsynaptic density that connect neurotransmitter receptors, ion channels, and other membrane proteins to the actin cytoskeleton and G-protein-coupled signaling pathways. Shank proteins also play a role in synapse formation and dendritic spine maturation. Mutations in this gene are a cause of autism spectrum disorder (ASD), which is characterized by impairments in social interaction and communication, and restricted behavioral patterns and interests. Mutations in this gene also cause schizophrenia type 15, and are a major causative factor in the neurological symptoms of 22q13.3 deletion syndrome, which is also known as Phelan-McDermid syndrome. Additional isoforms have been described for this gene but they have not yet been experimentally verified. [provided by RefSeq, Mar 2012] (NCBI Entrez Gene Database, 85358)

Set type: biological term
Association: gene-biological term associations from literature-supported statements describing functions of genes
Measurement: association by literature curation

Genes (5):
- HOMER1 (homer scaffold protein 1)
- NLGN3 (neuroligin 3)
- NLGN4X (neuroligin 4 X-linked)
- SHANK3 (SH3 and multiple ankyrin repeat domains 3)
- SHANK2 (SH3 and multiple ankyrin repeat domains 2)
